Organism: Caenorhabditis elegans
Source: WormEnrichr library Coexpression Predicted GO Biological Process 2018
Set type: genes predicted for the term from their co-expression with genes already linked to it

Genes (163):
apc-11, arch-1, arl-8, arv-1, arx-5, arx-7, atg-3, B0336.13, baf-1, bir-1, blos-1, blos-2, blos-4, bud-31, C01A2.4, C07H6.2, C47G2.3, C48B6.2, ced-2, cfap-20, cfim-1, cks-1, clic-1, cpf-2, cpsf-4,
crn-1, csc-1, csn-5, cup-2, cwc-15, cyn-10, cyn-13, dad-1, dhfr-1, did-2, djr-1.1, dnj-15, dph-3, dpy-30, dscc-1, dxbp-1, emr-1, exos-3, F25G6.8, F26D11.1, F29A7.6, F35H10.5, F37F2.2, F44E2.6, F49C12.11,
F53E10.6, fis-2, frg-1, gfl-1, his-72, his-74, hmg-5, hpl-2, hsb-1, idi-1, immp-1, JC8.4, josd-1, kbp-1, kbp-2, lgg-1, lgg-3, lin-37, lin-52, lmtr-2, lsm-1, lsm-4, lsm-5, lsm-6, lsm-7,
lsm-8, M02B7.2, mals-1, mdt-10, mif-3, mlc-4, mog-3, mrg-1, mrpl-20, mrpl-55, mrps-16, mxl-1, mxl-2, ndx-4, nxt-1, pbs-1, pfn-1, phip-1, pie-1, pmlr-1, pole-4, popl-4, prel-1, psf-1, psf-2,
R02D3.8, R12E2.13, rab-21, rab-6.1, rbx-1, rde-4, rnf-113, rnf-5, rnp-2, rnp-4, rpb-7, rpb-9, rsp-5, serp-1.2, sftb-6, smo-1, snap-1, snr-1, snr-2, snr-3, snr-4, snr-5, snr-6, snrp-3, snu-13,
spcs-2, spr-2, spt-4, ssup-72, sut-6, swah-1, syx-17, syx-4, T03F1.12, T13F2.2, tac-1, taf-11.3, taf-13, taf-6.1, tin-10, tipn-1, tppp-1, trpp-5, trx-4, ubc-16, ubc-18, ubh-2, ubl-5, vps-2, vps-28,
vps-37, W04C9.2, W09G3.8, Y37D8A.25, Y39B6A.3, Y39B6A.34, Y48A6B.3, Y53F4B.14, Y57E12AL.6, Y57G11C.33, ZK512.4, ZK973.9, znf-593

Gene set: late endosome to vacuole transport (GO:0045324)
